Compound: JW 67
Species: Homo sapiens
Database: Probes & Drugs

Targets (4):
- ALDH1A1 (aldehyde dehydrogenase 1 family member A1): biochemical pActivity 4.4
- AMPC: biochemical pActivity 6.2
- PTPN11 (protein tyrosine phosphatase non-receptor type 11): biochemical pActivity 5.0
- WNT3A (Wnt family member 3A): cellular pActivity 5.93
